Hepatic_artery
Homo sapiens, Enrichr library Jensen TISSUES

Set type: genes or proteins expressed in a tissue or cell type
Resource: http://tissues.jensenlab.org/

Genes (11):
- AFP (alpha fetoprotein)
- HAS1 (hyaluronan synthase 1)
- ARIH1 (ariadne RBR E3 ubiquitin protein ligase 1)
- SLC50A1 (solute carrier family 50 member 1)
- CGA (glycoprotein hormones, alpha polypeptide)
- DHX9 (DExH-box helicase 9)
- EBPL (EBP like)
- ARMC2 (armadillo repeat containing 2)
- F12 (coagulation factor XII)
- ADAM17 (ADAM metallopeptidase domain 17)
- ARMC1 (armadillo repeat containing 1)
